Organism: Mus musculus (genes given as human orthologs)
Source: Harmonizome dataset MPO Gene-Phenotype Associations
Set type: phenotype
Association: gene-phenotype associations from phenotyping studies of knockout mice
Measurement: association by various assays depending on phenotype

Genes (16):
DIO2, DIO3, DUOX2, FOXE1, HOXA5, NCOA1, NKX2-1, PAX8, RUNX2, SLC16A2, TG, THRA, THRB, TPO, TRH, TSHR

Gene list: increased thyroid-stimulating hormone level
greater amount of the hormone that stimulates the growth and function of the thyroid gland (Mammalian Phenotype Ontology, MP_0005135)
Link: http://www.informatics.jax.org/searches/Phat.cgi?id=MP:0005135
